Phenotype: Microglossia
Species: Homo sapiens
Database: Human Phenotype Ontology gene annotations
Description: Decreased length and width of the tongue.
Identifier: HP:0000171
Synonyms: Abnormally small tongue; Decreased size of tongue; Hypoglossia; Hypoplasia of the tongue; Hypoplastic tongue; Lingual hypoplasia
Parent terms: is a Aplasia/Hypoplasia of the tongue

Genes with this phenotype in their diseases (18):
- BMP4 (bone morphogenetic protein 4): microphthalmia with brain and digit anomalies (OMIM:607932)
- DHCR7 (7-dehydrocholesterol reductase): Smith-Lemli-Opitz syndrome (OMIM:270400); Smith-Lemli-Opitz syndrome (ORPHA:818, occasional)
- ECM1 (extracellular matrix protein 1): Lipoid proteinosis (ORPHA:530, frequent)
- EDN1 (endothelin 1): Auriculocondylar syndrome (ORPHA:137888, occasional)
- GLI3 (GLI family zinc finger 3): Pallister-Hall syndrome (ORPHA:672, occasional); Pallister-Hall syndrome (OMIM:146510, occasional)
- GNAI3 (G protein subunit alpha i3): Auriculocondylar syndrome (ORPHA:137888, occasional)
- LMNB2 (lamin B2): progressive myoclonic epilepsy type 9 (OMIM:616540, 1/2)
- MYMK (myomaker, myoblast fusion factor): Carey-Fineman-Ziter syndrome 1 (OMIM:254940, 4/8)
- NEK1 (NIMA related kinase 1): short-rib thoracic dysplasia 6 with or without polydactyly (OMIM:263520, occasional)
- OTX2 (orthodenticle homeobox 2): Agnathia-holoprosencephaly-situs inversus syndrome (ORPHA:990, very frequent)
- PLCB4 (phospholipase C beta 4): auriculocondylar syndrome 2 (OMIM:614669, 2/11); Auriculocondylar syndrome (ORPHA:137888, occasional)
- PRRX1 (paired related homeobox 1): Agnathia-holoprosencephaly-situs inversus syndrome (ORPHA:990, very frequent); agnathia-otocephaly complex (OMIM:202650, 1/1)
- PTDSS1 (phosphatidylserine synthase 1): Lenz-Majewski hyperostotic dwarfism (OMIM:151050)
- RBBP8 (RB binding protein 8, endonuclease): Seckel syndrome 2 (OMIM:606744, 1/1)
- ROR2 (ROR family WNT receptor 2): autosomal recessive Robinow syndrome (OMIM:268310, 6/17)
- SMO (smoothened, frizzled class receptor): congenital hypothalamic hamartoma syndrome (OMIM:241800)
- TBX15 (T-box transcription factor 15): pelviscapular dysplasia (OMIM:260660)
- TRIM37 (tripartite motif containing 37): mulibrey nanism (OMIM:253250)
